Organism: Bos taurus
Source: Gene Ontology annotations
Aspect: biological process
Evidence codes: IEA electronic annotation

Genes annotated directly (2):
- NEUROG1 (neurogenin 1): involved in, IEA
- TIFAB (TIFA inhibitor): involved in, IEA

GO term: mastication
The process of biting and mashing food with the teeth prior to swallowing.
Identifier: GO:0071626
Synonyms: chewing
Parent terms: is a digestive system process
